Disease: choline deficiency disease
Species: Homo sapiens
Database: Alliance of Genome Resources disease annotations
Description: A nutritional deficiency disease that is characterized by deficiency of choline, which has been associated with development of fatty liver, and possibly has material basis in inadequate intake and exacerbated by a genetic predisposition.
Identifier: DOID:8456
Synonyms: choline deficiencies; choline deficiency
Parent terms: is a Vitamin B Deficiency
Evidence codes: IEA electronic annotation

Associated genes (3):
- MBD2 (methyl-CpG binding domain protein 2): implicated via orthology, IEA based on Mbd2 (Rno)
- DNMT1 (DNA methyltransferase 1): implicated via orthology, IEA based on Dnmt1 (Rno)
- DNMT3L (DNA methyltransferase 3 like): marker via orthology, IEA based on Dnmt3l (Rno)
